FOXG1
Homo sapiens, Harmonizome dataset JASPAR Predicted Human Transcription Factor Targets 2025

forkhead box G1. This locus encodes a member of the forked-head transcription factor family. The encoded protein, which functions as a repressor, may play a role in brain development. Mutations at this locus have been associated with Rett syndrome. [provided by RefSeq, Feb 2012] (NCBI Entrez Gene Database, 2290)

Link: https://ncbi.nlm.nih.gov/gene/2290
Set type: transcription factor
Association: target gene-transcription factor associations predicted using known transcription factor binding site motifs
Measurement: association by computational motif search

Genes (1530):
H4C15, H3C7, CLEC1B, GSTO1, OPN1MW3, ACVR1B, PCDHA2, TCEAL6, IFNA16, H2BC4, ZIM3, OR5M1, ADH7, KRTAP2-2, VAPB, KIAA0408, RGS1, BPNT1, MSTN, PTP4A1, CHAC2, SPATA17, CNGB3, PMEL, VTA1,
OR8H3, ASAH2, USP30, MMP12, MS4A12, A1CF, SULT1C4, TSHB, OR4B1, MBL2, HVCN1, FDCSP, DUT, GULP1, IFNA21, HEPACAM2, EYS, BTN3A3, IFNA7, PCDHGA5, PLRG1, ZBTB10, AGXT, NMUR2, S100PBP,
CTNNB1, IFNA10, GDI2, DEFA4, CASD1, SLAMF7, TRIM64, ICOS, PAX5, KCTD18, ABHD12B, MAGEA9, CDH19, TJAP1, HRNR, LMO3, TLR1, ASDURF, KLRC4, RGS21, OR4F17, CSN1S1, LY6S-AS1, C1QTNF7, PDE8B,
CSF2RA, FAM204A, BCHE, IFI16, FOLR3, OR10A7, POU5F1B, F9, BUB1B-PAK6, TTC21B, GALNT5, HEATR1, ANTXR2, CDC73, ATXN1L, SCN3A, PNKD, TMEM258, FEN1, ZNF674, RIPOR2, SELE, NPVF, TOR1AIP1, OR2A7,
OR2M3, MRAS, ZNF217, GPR65, ST6GALNAC3, AMY2B, GALP, PEX5, UGT3A1, OR5D14, ST18, DTNA, SH3BGRL2, CENPVL1, DSPP, RAPGEF4, SPDYA, CPAMD8, ACOD1, CATSPERB, COPS2, KLHL4, OR4A15, SSR3, PABIR3,
LYPLAL1, SLC16A4, CHTOP, SLCO1B1, GJA9, TRIM23, FABP9, EVI5, KDM2B, STEAP2, FGB, TAAR6, KRTAP9-8, STARD5, EVI2A, SLC19A1, LRP12, UFL1, REXO2, CSNK2A2IP, EIPR1, SUPT20HL2, CRYGS, ABCB1, ZMYND11,
EXOC1, PCDHA10, GNAT3, ANXA10, ZNF705A, GAPT, CLDN10, GPATCH2, KRTAP9-4, KCNJ1, OR2L5, SLC39A13-AS1, SDR42E2, OR8K5, CD2, TMPRSS11F, GNAO1, CWC27, SYNPO2, MUC15, P2RY14, TAX1BP1, SPANXB1, IFIT1B, HYLS1,
CUL1, CCDC125, PDE4D, UBE2Z, PNLIPRP3, NMBR, SLC22A9, CNOT10, ZC2HC1B, CR2, HEXB, MAPK8, DMTF1, IFNA17, CXCL5, ATAD2, PPP4R4, ZSWIM4, SPRY3, BAAT, KRTAP2-3, KLK14, CP, ZNF397, STOML3,
CPNE1, SMIM8, RADX, GC, GPRC6A, BMPER, FAM174B, NCKAP5, SLC71A1, FETUB, CDK1, CLDN18, TMPRSS11D, LRRK2, CA3, TET2, OR2L13, KRT1, NT5C1B-RDH14, KLHL41, SPX, OPN3, H4C7, RGS18, CXXC4,
ZNF670, GPR45, EHBP1, MPG, H3-5, INMT, DECR1, ADA2, CLEC4G, SUCO, ANKRD12, PCDHB9, FBN2, OR8J1, PITRM1, EPHB1, OR4K13, CEP63, NUDT13, ABCA10, RHBDD1, PSKH2, SLC25A46, ARMCX5-GPRASP2, OR4P4,
STX7, SNCAIP, SLC11A1, NUTM2G, EXOC6, VEPH1, PDE6C, AASDHPPT, OR10AG1, SWT1, USP45, KIFBP, KRTAP11-1, PRKG2, TBP, FAM25G, MAGEA8, TSPAN7, GATB, FABP4, FAM186A, ANGPTL1, RPP30, DDR1, BRPF3,
TCP11, MAGED2, UGT2B28, NPIPB7, TENT2, KANSL1, CYYR1, TLCD5, RND3, OR4N4, OR4N4C, OR4D11, ZNF532, KRTAP9-6, ZNF451, SMARCA2, IL3RA, NHLH2, VRK1, ATP13A5, DHRS7, MBTPS1, ZBTB40, H2AC11, RTN4IP1,
OR5T3, OR5T2, JAM3, GARIN6, ERGIC2, GNE, IGSF23, UGT2B7, DRC8, FKBP1C, COL17A1, PCDHGB7, OR5AK2, KRTAP20-2, CCDC82, ANKRD49, OR56A5, PTGER2, NPRL3, ZNF883, JRKL, METAP2, MRE11, DDX59-AS1, FYCO1,
HOXC12, POLR3E, CDKN1B, TVP23C-CDRT4, ZNG1E, ZNF3, NDRG1, GNPDA1, MYPN, NUPR1, TAS2R16, FYB2, CRIPTO3, GSTA2, AGAP9, THYN1, ACAD8, OR5V1, TYRP1, UTP4, TMEM94, OR4L1, IL17D, TMEM52B, OR13C4,
EPC1, SYCP2L, TMPRSS11A, ALG10B, ABCA9, MACIR, ARHGAP11A-SCG5, TDRD3, OR4N2, ZPBP, AGFG1, DUSP11, VN1R1, RDM1, CCL23, ZSWIM8, UGT2A1, CLEC2A, CUBN, IFIT2, BAZ2A, FAM47E-STBD1, OR5B3, SEL1L, EIF3C,
DCLRE1B, OR2G6, NOX3, FAM114A1, SH3RF2, FASTKD3, OR2M2, KRTAP19-1, TM9SF4, ZBTB38, OR6C3, RESF1, H2AL3, SPATA46, EED, FSHB, TRAM1L1, DGKB, SPON1, TAF13, SPRR2E, A4GNT, CILK1, CYP4A22, SERPINB5,
PTHLH, ACSM6, LPAR4, MPZ, PTPRC, HADH, VSNL1, FBXL22, RNF43, OR5K2, CFH, ATAT1, MROH9, ASB17, ENAM, ABCE1, BRIP1, DCTN6, OR2L3, TRIM22, NAE1, FAM114A2, OR5A2, GRM3, HOXB8,
MAGED1, MFAP3, HTR3E, CYLC1, TRIM51G, DEFB132, PTRH2, FAM177B, SERPINB10, PYHIN1, ARL6IP5, SPTLC3, TGM3, PPP1R16B, DSCAM, AIFM2, PRICKLE1, FGFBP2, ZNF233, IL9R, MAP3K19, TBC1D17, ADGRF1, CYP7A1, SEPTIN7,
CFAP300, CALM1, SP140L, ANKRD55, F2RL2, SLC13A1, MGST1, PSMA7, DEFB125, ZNF484, IL2RA, PDE7B, EHHADH, SGPP2, SLC5A2, AGTR2, PRPS1L1, OR51M1, CD84, ZNF483, ZFP42, FXR1, SPANXA2, CD3E, ZNF268,
SRY, PRR23D2, TAS2R19, CPB2, OR2T7, CRTAM, SUGCT, GTF2H1, SH3BGRL, SNX12, GIMAP2, ASB18, GJB3, GJA1, TLR6, THBS2, HPS5, RXFP2, SPNS1, OPRM1, RBAK-RBAKDN, HMGN3, DOK1, RCAN3, CHMP7,
TCP11X2, GLOD5, LARP1B, ASNS, RAB26, NARS2, OR7D4, ADD3, RAB6D, FCRL1, LRRN3, SNURF, OR4A16, KIR2DS2, RNF19A, HSPB3, DCAF8L2, DCSTAMP, ATL1, OVCH2, AFF1, PARP11, SH3BP5L, IGFL4, OR11H1,
KRTDAP, PCDHA8, OR11H12, TRMT9B, TOP2A, TMEM165, DYNC1I2, CHRNA1, SSB, OR6C75, CASP5, VPS41, TOGARAM2, SPDL1, SSX4, FNDC3A, TRDN, DNAJC5B, IFNA4, CLDN2, SUMO4, HAO1, PLPP6, DEUP1, CEP15,
LINC02762, PPIB, TMEM128, DRC2, OR51I1, MYCT1, WDR36, GLB1L3, ARHGEF10, MC3R, IRGM, TMEM207, OR5D18, CCDC190, WFDC11, DDX3X, EPG5, HSFX3, OR5M11, INSIG1, MBIP, CENPN, EXOSC2, YIPF4, KRTAP19-4,
TCHHL1, MED23, AARS2, ENPP3, TKFC, TERB2, WASH8P, GHRL, SREK1IP1, KRTAP5-7, PHC1, PLIN1, PRKAR2B, UNC119B, KCNN4, PHF8, CPA2, IFNG, IMPG1, SELENOV, MSR1, RSAD2, LRRTM4, CUTC, FBXW10,
KCNJ8, OPALIN, FAM47C, STX19, NXPE1, SUZ12, ADPRH, ACSL5, PPP3CA, MYLK4, KIT, MAPK7, AP1AR, CXCL8, IDO2, SLC38A3, SMIM17, P2RY10, B4GALT3, ABCA6, OR5B12, RHBDL2, MTF2, SLCO1A2, GLRX2,
STEAP1, MRO, KLRK1, SLCO1B3-SLCO1B7, TOR3A, CCDC198, LRRC4C, LARP7, ZGRF1, MAPKAP1, KIF14, KCNRG, NIPSNAP3A, CLVS1, NUP133, EFCAB13, POLR3G, SLC30A10, ANXA1, SPACA1, NT5M, STEEP1, TAFA2, LSAMP, REEP3,
TMEM98, TMEM209, KCTD3, NUSAP1, SCYGR2, MOB4, CITED2, PRELID2, PNISR, DAPP1, KIAA0232, CDX4, RPS27L, OCLN, GFRAL, ZNF331, ANKRD37, MECR, NUTM2B, NUTM2A, TMPRSS13, SLCO1C1, OR4E2, CBL, GUCY2F,
AKR1C4, MS4A3, OR1R1, PHC3, BPIFB4, CLRN1, UBL7, TPO, ARID5B, KLF17, ACMSD, KIF5A, TCEANC, GKN2, AMY1B, SPATA16, ZFHX4, MPV17, ADAM28, S100A9, PLIN2, COLEC12, KLRC2, TMEM41B, DAPK1,
PACRG, CTSK, SAMD3, GBA3, OR10G7, GPHB5, OR1L6, RAB9A, TMEM200A, PDE1A, MRPL37, RIMKLB, SERPINA9, BPIFB1, KLF7, MAN2A2, DYDC1, EPN2, GPNMB, TMPRSS15, EEF1B2, MYRIP, PRPF18, FNDC3B, HECTD2,
SERPINE3, MOV10, OR6C76, NDUFS1, NUBP2, RBPMS, YIPF6, CCNI2, SMIM10, SLITRK5, TTC36, SCLT1, EIF1AY, TSC22D2, LRTOMT, MCMDC2, MGAT4C, LRRC51, DPH5, OGFOD2, HIGD1B, B3GALT2, CCNP, NCAPG, CDKAL1,
PERP, COBLL1, ABLIM3, MRPL10, LRRC46, SUMF1, HINFP, FAM156A, AMBRA1, FAM167A, PARP9, NXPE4, PDS5B, JPT1, OSGEP, BASP1, MS4A2, STAB2, MMP26, ENTHD1, PPP1R42, CFLAR, ENO4, OTOL1, SGK3,
STYK1, ANO5, KRTAP1-5, ARL6, NIPAL2, HLA-DRB5, MLNR, CR1, OR2W1, CRLS1, LIPN, SMARCAD1, MRPL32, H2AC4, ERLN, PTPMT1, MAGOHB, QRSL1, SLC2A12, OR4C5, EXO1, SEMA3A, SLC22A1, ZAR1, HLA-DQB2,
OTOGL, NUMA1, SMARCC1, OR1J4, AARD, NOX5, GLRX5, SLC7A3, PIK3C2G, OTX2, MYL1, CEP55, TRIM16, BLOC1S4, FCGR1A, CD4, ZNF852, OR5H6, STRIT1, SLC61A1, PCDHA5, IFT88, KRTAP3-2, MNDA, CTSC,
CRADD, CHRNA6, P2RY13, NREP, ZNF546, RBMXL2, FAAH2, TBPL2, HSF2, ACSM3, DUS4L, TANK, SNRNP48, ANKUB1, KLHL20, REPIN1, MBTPS2, ZNF791, ARHGAP11B, GLYAT, SEC23A, LACC1, OR6C70, PPP1R15A, LIPI,
PARK7, GAPDHS, PM20D2, ABCB11, PKHD1, TMLHE, TAF11L11, FHIP2B, ADARB1, OR2D3, TRNP1, PLAC8, STK24, PFKM, DDX49, MMP8, AMTN, TMEM272, CCR5AS, PHAX, DHX40, SCN9A, EMP1, APOL5, FOXG1,
SNX13, DHTKD1, SUSD6, ZNF710, LILRB1, FRMD6, PNPLA7, OBI1, RSRC1, IL26, PDHA2, CLEC4E, NOX4, NMS, OR12D1, FCRL5, CSRP3, TMPRSS11B, TMEM236, ZBTB20, KAT14, CALHM4, ITGA1, PELO, SCN8A,
PSMB6, RPAIN, FCRL4, DMRTA1, ANKRD20A1, SCGB1D2, CDY1, BTNL8, SERPINB11, LRRC49, PCDHGB6, CAV1, OR2T12, SUFU, TMPO, PAGE2B, OR2H2, SYTL5, HTN3, CDC27, CLASP1, WAS, IFNA6, STK31, TCEAL2,
HLA-DRB1, NT5E, COPG1, MAGED4, MNS1, OR5F1, TAS2R8, ASB14, CRISP3, CDY2A, MICAL1, FIG4, NPNT, TLR7, KLRF1, OR2L8, OR4Q2, TOX4, RHCE, TRPC1, PHF20L1, SPRYD3, TRAPPC12, IKZF3, ZNF613,
SNX8, NBPF19, LACTB2, COASY, GTF2I, PHF13, JARID2, CDC14A, FTSJ1, PECAM1, HLA-DQA2, PATE4, TAS2R20, GABRR3, PSMD1, PCDHGB2, OMD, TARBP2, COL22A1, TTC33, DHX38, SLC39A10, SLC35G1, CYP2E1, PMPCB,
PIK3CA, SETDB1, A2M, WDPCP, IDS, PATL2, B2M, IZUMO1, PLA2G2A, CAPZA2, KISS1, CEP192, UBE3C, UBQLN2, MRPL49, KRTAP9-3, AMPD2, NDUFS7, CTBS, FAU, OVOL2, SMIM31, DUT-AS1, SMR3B, ITGBL1,
APEX1, TUBGCP5, OR6P1, NUTM2F, CC2D2B, GRXCR2, TRIP4, MRPL30, PCLAF, CPA4, HSFY2, ST8SIA1, NEMF, MBD3L5, CDK8, THG1L, YPEL1, DENND2B, IRF2-DT, LHX9, OR5B2, LLPH, FGA, HELQ, TRIM59,
HMHB1, TAGLN3, MRPS18C, FIS1, TFAP2D, PLA2G4A, MCF2, ACKR4, POTEB, RBM12B, BARD1, ANGPTL7, KRTAP9-7, ASCL3, CSNK2B, TRIB3, CDK16, UBE2B, ARRDC4, RAB9B, NAB1, ENPP5, OR2A5, PCDHA9, CDC37L1,
GPR82, CDKL3, GPHN, MRPS30, PELI3, CHUK, OR2T6, MYH8, MAN1C1, DORIP1, APELA, RPL27, GOLGA8B, ADAM18, SLC38A6, HOXA6, LYZ, MAPK6, SERPINA2, UGT2B11, OR14C36, EXOSC9, MMP7, KLRC4-KLRK1, LANCL3,
RANBP17, CD226, RHOJ, RNASE8, MPP2, CHD8, TRUB1, NUDT19, WWTR1, CHGA, PCDHB3, PCDHB4, SEMA6A, MED20, PDE6G, CRYAB, MAP1LC3C, CSDE1, MTMR2, ARHGEF33, TRMT5, FMC1-LUC7L2, S100A13, SLC19A3, CACNA1D,
BMP10, ARHGAP11A, KRT20, SPDYE18, NECTIN3, KLRD1, LAMB4, XRCC4, HLA-B, TPD52L1, KRTAP10-7, GSTA3, C8A, ZNF334, WBP2, RAB29, HMGCS2, KIF6, TCTN2, MRLN, BRDT, ALPK1, MARCKS, KRT7, ODAM,
AGR2, ABHD2, IGHMBP2, ATP6V0B, NCAM1, FAM81B, SETD9, DDX53, TMC3, MRPL21, RASSF3, CEP295NL, CABS1, CASP1, RAB12, HEATR6, LIPF, TIFA, POLD1, NPIPB11, RBM46, SMC3, SPRR2D, KDM4F, RAPGEF6,
RAB27B, CTSS, SPEF1, PPIAL4E, MAB21L1, CCAR1, UBAP1L, PREX2, LDLR, FSTL5, OR10G8, CHIA, CASR, OSMR, NAALAD2, GSG1, TFB1M, GSTM1, RBPJ, ANKRD22, USP20, KLRC3, INHBE, TMEM14C, CUL5,
ANXA13, RPS6KC1, YPEL5, DNAAF4, CALHM5, PLPPR2, SMIM30, PHOX2B, GDAP2, WDR3, GALNT15, FEM1C, RNASE7, TTC5, RNF183, LIFR, TSPAN19, DYNLT3, ARL13A, HLA-DOB, SERPINI2, OR52K1, TRIM54, ERCC8, OR8U1,
ZNF136, FUZ, NDUFAF2, PF4V1, KCNK10, SMC4, AMELX, DZIP3, PCDHGA12, HBD, LRRIQ1, MOGAT3, PPT2, POC5, CAPNS2, CD163, BNIP1, MED25, OR11H7, ANAPC16, PROC, CIP2A, OR8U3, SCYGR3, KRTAP20-3,
OR5H2, NPIPB8, RASGRP1, CCDC181, EPX, SLITRK6, CLCA2, CIRBP, RBM7, ZZZ3, C1QTNF9B, UBN2, SRD5A3, ABCB4, NDNF, CDH11, ALDH8A1, LCOR, LIX1, ZNF577, DIPK2A, HLA-DMB, GLRB, OR2AK2, NMRAL1,
SPATA32, PATE2, ZNF391, PRCP, NRROS, DLAT, SCG2, PIGX, MEP1B, CRTAP, KRR1, PSMD14, LSM6, DNAJC15, TMEM64, LYG2, HDAC8, GRINA, PRKG1, ADAM20, RNASE3, CENPQ, ETV1, SMIM9, TMEM218,
RPL38, SRP14, OR1A1, NECAB1, BDP1, ST3GAL3, ARHGAP15, MYC, FMO4, MMUT, PLPPR3, NSRP1, SLC18A1, SBSPON, SYT9, NPEPL1, HIGD2A, F13B, PNLIP, DLX6, NAA50, KCMF1, MAT1A, CDRT15L2, PCDHA11,
RAB40AL, DNTT, PCDHGA2, KLF8, SMIM23, TBC1D19, AQP9, COL21A1, CORO7-PAM16, HEATR5B, ARNT2, DNAH17, DPT, BRD2, RHPN1, KRTAP5-11, UBE2D1, COL28A1, TRIM24, FUT8, ZNF737, PPY, PDGFD, TEX30, PPP1R3A,
M6PR, ZFYVE16, DNAH6, HSD17B10, ALDH1A1, KRTAP13-1, TRAF1, MAP3K4, KRTAP4-6, PRDM1, LOC105378220, ETV4, MSANTD3-TMEFF1, OR4C12, ATF3, COA3, OR52E8, ZNF234, NAGK, DPEP2, OR2B6, CAPNS1, OR5K4, ATP6V1A, SOX4,
COL4A2, NCSTN, TAS2R30, HINT3, CLIP4, FAM162A, NSF, CREBZF, MSMO1, SEMA3C, CREB3L4, FASLG, FBXO28, OSTC, OR2F2, HSPA9, VN1R4, FKBP7, FAM13B, STAT1, ATP5PB, PRXL2A, MINDY1, PRUNE1, CFAP119,
PRAMEF18, H2BW2, DEFB109B, COMMD3-BMI1, CTR9, MAP1B, OR2T35, ACACB, CTSV, NRP2, DNAJC13, QDPR, ABCG2, ACOX3, POLR1B, SLC10A4, LUZP2, FBXL15, MDH1B, PLP1, BET1, ZNF550, CDKN2B, TMEM244, SCN2A,
DEFB103A, LYRM1, OR4F3, CDKN2C, PABPC5, NPIPB3, NPIPB4, LTV1, FASTKD2, DDIAS, FPGT-TNNI3K, TRAPPC3L, SMIM36, FAM237B, RAB33B, SMPD2, ADGRL3, ATXN3L, OR4D2, OR14J1, TNKS2, PPID, RBM28, CRISPLD1, P2RX3,
ZSCAN16, KRT222, S100A10, RNLS, KRTAP20-4, GOLPH3L, NIM1K, SEMG2, EPYC, KIR3DL1, HTR2A, KCNC2, OR51F1, TSACC, FUT4, FGF12, ZBED6, LRRC39, CYP3A43, OR51I2, CEACAM21, LANCL2, XPOT, ZNF35, AFTPH,
RASSF8, HYPK, TREML1, SPINK13, TBC1D22A, CHL1, GPD1L, RGPD1, POSTN, SAV1, TRIM77, GOSR2, XCL2, CCDC61, OR6C65, PDLIM5, BTLA, GPR55, USP21, CARD18, ZC3H11A, GOLGA1, TIPARP, TAS2R3, FLG,
RPS14, CCDC18, S1PR1, PIWIL4, GSN, SOCS2, ST20-MTHFS, WNT16, SSX2B, AKNA, OR2T5, TIA1, HIKESHI, RARS1, SPICP3, PSMB1, NEIL2, DNPEP, ZNF548, TBC1D12, SULF1, FBXW8, BRS3, CCDC141, GRB7,
PPDPFL, CFI, BPY2C, CCL18, SCML4, HSD17B13, TUBB, ZNF765, DEFB105B, SPPL2B, YIF1B, LUM, NUDT15, DLX4, GLRA2, ZNF793, ALS2, LSM7, CRB1, CD5, OR5AL1, SNRPB, MTNR1B, CMTM7, OOSP1,
CSAG2, OTOR, IFNA14, STATH, LINC02560
